microRNA set: chromosome separation
Species: Homo sapiens
Database: miEAA, miRPathDB GO Biological process mature

microRNAs (6):
- hsa-miR-26a-5p
- hsa-miR-193b-3p
- hsa-miR-675-5p
- hsa-miR-192-5p
- hsa-miR-100-5p
- hsa-miR-215-5p
